# RAX (retina and anterior neural fold homeobox)

Organism: Homo sapiens
Source: ChEA3 tissue library, innate immunity
Content: genes co-expressed with the factor in samples of this tissue

Co-expressed genes (300):
HNRNPDP2, RP5-905H7.4, UBQLN1P1, ZNF863P, ZNF971P, RP11-63K6.5, AC019178.3, RP4-717M23.2, CEACAM18, SLC25A51P3, TAS2R2, DNAJB3P, AP000275.64, SLURP1, HMGB1P38, RP11-548K12.10, CTD-2553L13.7, OFD1P7Y, OR5G1P, HJV, OR51F3P, OR2L3, MARK2P15, RP11-108M12.2, AC108059.1,
AADACL2, RP11-15H7.2, CTB-187L3.1, RPS3AP30, NDUFB9P1, STMN1P2, AC017028.1, BRD7P6, RP11-167N4.5, FABP3P2, MTCO3P1, RP11-143H17.1, PHOX2A, FDPSP2, SETD6P1, AC080002.1, AC005105.2, PIGUP1, DNM1P17, TMEM125, RP11-218C23.1, RP11-598D12.4, MCFD2P1, SNRPFP2, RP11-385M4.3,
BUB3P1, TRIM51G, RP11-278I4.1, RP3-428A13.1, ST13P21, RP11-864J10.2, RYKP1, OR6B2, AC087350.1, ENPP7P7, RPL12P48, RP11-478B9.3, AKAP4, OR14C36, KATNBL1P5, TAS2R9, OR7E122P, ZPR1, HSPE1P7, KATNBL1P6, ZNF970P, AC015688.3, FOXN4, PSMA2P1, RP11-322A17.1,
RPL17P40, VDAC1P7, RP11-296L22.7, RP11-359H3.4, RP11-321E2.9, OR4C4P, MOCS1P1, CCNB1IP1P1, CBX1P2, PTGER4P2, RP11-419N10.5, RCC2P8, RP11-452D2.1, MRE11P1, CNTNAP3P1, RP11-444J21.2, CBX1P5, CTD-2649C14.1, C1QTNF8, CDRT15P2, TMEM270, PRAMEF13, RAG2, RP11-377D9.1, CTD-2343P13.1,
FCF1P8, HBZP1, SPG7, KRT16, ADAM20P3, HNRNPA1P24, DPPA2P3, RP11-72K17.1, RP11-357K9.2, CLK2P1, RP11-93L14.1, MTCYBP19, RP11-321E2.7, PES1P1, GYS2, TMED10P1, RP11-642D6.1, TEX56P, AKR1B10P1, RP1-138B7.6, RP11-474L11.5, AC108938.3, RP11-537I16.2, OR2M3, AGGF1P1,
PTP4A2P2, RP1-303A1.1, C9orf57, RP11-651J20.1, RP11-454P7.1, KRT18P37, RP11-84A14.6, TRDV3, SINHCAFP3, MRPS21P6, RP11-29H23.7, RP11-322E11.6, SERPINB13, RP11-7F18.1, FAM106DP, OR2AG1, IHH, DNM1P28, ITGB1BP2, CTD-2587H24.1, RP11-1281K21.2, RPL36P4, LINC01556, SOX10, KRT16P3,
NKAIN1P1, RPL37P10, ARID3C, RP11-144H23.2, RP11-363H12.1, RP1-309K20.6, AC009237.11, RP11-216N14.10, RP11-101E3.5, KB-288A10.17, RP11-447L10.1, DDX39BP2, OR7E29P, RP11-819M15.2, DDX11L5, BMS1P15, RP5-905H7.10, CRIP1P1, RP11-131K17.1, RP11-345J4.1, SNX19P1, BCAP31P1, RP11-166B14.1, AC003002.4, GMCL1P2,
KCTD9P4, GOLGA8UP, RP3-359N14.1, RP1-317E23.6, RP11-460N20.7, KRT20, KRT8P20, RPL23AP14, RP11-506H20.2, TUBB8P10, AC007559.1, HMGN1P9, GOLGA8T, RSL24D1P8, OR4Q3, AC009238.6, ITGAE, AC009963.3, AF224669.3, HMGB1P21, MAGEA2B, DAP3P1, NANOGP10, OR7E96P, ALPI,
CT47A12, AC231657.1, RP11-524L6.3, JSRP1, KIR3DP1, KRT8P36, GU182360.3, GU182338.2, CDY10P, H3P38, OR13D3P, OR5J1P, FABP4, EPYC, HES2, OR11G1P, PGC, RPS20P25, OR6Y1, CTAGE9, NF1P12, RPL5P33, DUX4L25, RP11-566K11.2, OR4A7P,
RP11-841C19.1, RP11-364B14.3, IRX6, BLOC1S5-TXNDC5, SEPHS1P6, RSPO4, AF003529.2, RP11-43P8.2, OR7G15P, AC010132.11, RP11-312J18.5, PRR21, RP11-399D15.1, CCDC70, CTD-3092A11.3, OR6L1P, PRR23A, CFAP276, REXO1L4P, KLHL2P1, RP11-432M8.3, HOXC9, CDCA4P4, PRB1, ABCC6P2,
CLDN25, GJA10, CCL26, RP11-740N7.4, AC108059.4, AF228730.13, DUX4L4, RP11-159H10.4, KNOP1P5, RP11-534I8.1, KB-1247B1.1, CSHL1, OR5BD1P, BCRP4, CTC-830E23.1, RP11-467J12.3, ATP7B, CH507-396I9.7, FDX1P1, GSX1, VN1R28P, EPO, PCMTD1P1, RP11-452K20.1, ABCG2,
RP11-435I10.3, DEFB119, DPH3P2, RP11-4M23.7, RP11-108O10.8, XXBAC-BPG16N22.5, VN1R32P, RP1-85D24.1, VEZF1P1, YTHDF1P1, CH17-60O17.4, TMEM26, FJX1, OR7E53P, KRTAP10-5, TMED11P, DUX4L20, DUX4L22, DUX4L23, DUX4L24, HMGB1P14, PRR13P3, MAGEA9, OR5AR1, CLUHP11
